Organism: Homo sapiens
Source: miEAA, NPInter mature

microRNAs (5):
hsa-miR-106a-3p, hsa-miR-138-2-3p, hsa-miR-18a-3p, hsa-miR-302a-3p, hsa-miR-373-3p

microRNA set: H1FX-AS1
